microRNA set: CSTF2
Species: Homo sapiens
Database: miEAA, NPInter mature

microRNAs (5):
- hsa-miR-149-3p
- hsa-miR-224-5p
- hsa-miR-27b-3p
- hsa-miR-376a-3p
- hsa-miR-376b-3p
